microRNA set: testis
Species: Homo sapiens
Database: miEAA, TissueAtlas mature

microRNAs (860):
hsa-let-7a-5p, hsa-let-7b-3p, hsa-let-7b-5p, hsa-let-7c-5p, hsa-let-7d-3p, hsa-let-7d-5p, hsa-let-7e-3p, hsa-let-7e-5p, hsa-let-7f-1-3p, hsa-let-7f-2-3p, hsa-let-7f-5p, hsa-let-7g-5p, hsa-let-7i-5p, hsa-miR-1-3p, hsa-miR-100-5p, hsa-miR-101-3p, hsa-miR-103a-3p, hsa-miR-106b-5p, hsa-miR-107, hsa-miR-10a-5p, hsa-miR-10b-3p, hsa-miR-10b-5p, hsa-miR-1180-3p, hsa-miR-1181, hsa-miR-1182,
hsa-miR-1183, hsa-miR-1185-1-3p, hsa-miR-1185-2-3p, hsa-miR-1185-5p, hsa-miR-1202, hsa-miR-1207-5p, hsa-miR-1208, hsa-miR-1224-5p, hsa-miR-1225-5p, hsa-miR-1226-5p, hsa-miR-1227-3p, hsa-miR-1227-5p, hsa-miR-1228-3p, hsa-miR-1228-5p, hsa-miR-1229-3p, hsa-miR-1229-5p, hsa-miR-1233-5p, hsa-miR-1234-3p, hsa-miR-1236-3p, hsa-miR-1236-5p, hsa-miR-1237-3p, hsa-miR-1237-5p, hsa-miR-1238-3p, hsa-miR-1238-5p, hsa-miR-124-3p,
hsa-miR-1246, hsa-miR-1247-3p, hsa-miR-1247-5p, hsa-miR-1249-3p, hsa-miR-1250-5p, hsa-miR-125a-3p, hsa-miR-125a-5p, hsa-miR-125b-1-3p, hsa-miR-125b-2-3p, hsa-miR-125b-5p, hsa-miR-126-3p, hsa-miR-126-5p, hsa-miR-1260a, hsa-miR-1260b, hsa-miR-1267, hsa-miR-1268a, hsa-miR-1268b, hsa-miR-127-3p, hsa-miR-1273c, hsa-miR-1275, hsa-miR-1276, hsa-miR-128-3p, hsa-miR-1281, hsa-miR-1285-3p, hsa-miR-1285-5p,
hsa-miR-1288-3p, hsa-miR-129-1-3p, hsa-miR-129-2-3p, hsa-miR-129-5p, hsa-miR-1290, hsa-miR-1291, hsa-miR-1295b-3p, hsa-miR-1296-5p, hsa-miR-1299, hsa-miR-1303, hsa-miR-1304-3p, hsa-miR-1305, hsa-miR-1306-3p, hsa-miR-1307-5p, hsa-miR-130a-3p, hsa-miR-132-3p, hsa-miR-1321, hsa-miR-1323, hsa-miR-133a-3p, hsa-miR-133b, hsa-miR-134-5p, hsa-miR-135a-3p, hsa-miR-135a-5p, hsa-miR-135b-5p, hsa-miR-136-3p,
hsa-miR-136-5p, hsa-miR-138-2-3p, hsa-miR-139-3p, hsa-miR-140-3p, hsa-miR-140-5p, hsa-miR-141-3p, hsa-miR-142-3p, hsa-miR-142-5p, hsa-miR-143-3p, hsa-miR-143-5p, hsa-miR-144-3p, hsa-miR-145-3p, hsa-miR-145-5p, hsa-miR-1469, hsa-miR-146a-5p, hsa-miR-146b-5p, hsa-miR-1470, hsa-miR-1471, hsa-miR-148a-3p, hsa-miR-148b-3p, hsa-miR-149-3p, hsa-miR-149-5p, hsa-miR-150-3p, hsa-miR-150-5p, hsa-miR-151a-3p,
hsa-miR-151a-5p, hsa-miR-151b, hsa-miR-152-3p, hsa-miR-1539, hsa-miR-154-5p, hsa-miR-155-5p, hsa-miR-1587, hsa-miR-15a-5p, hsa-miR-15b-5p, hsa-miR-16-2-3p, hsa-miR-16-5p, hsa-miR-17-3p, hsa-miR-17-5p, hsa-miR-181a-3p, hsa-miR-181a-5p, hsa-miR-181b-5p, hsa-miR-181c-5p, hsa-miR-181d-5p, hsa-miR-1825, hsa-miR-183-3p, hsa-miR-184, hsa-miR-185-5p, hsa-miR-186-3p, hsa-miR-186-5p, hsa-miR-187-5p,
hsa-miR-188-5p, hsa-miR-18b-3p, hsa-miR-1909-5p, hsa-miR-191-3p, hsa-miR-1914-3p, hsa-miR-1915-3p, hsa-miR-1915-5p, hsa-miR-192-5p, hsa-miR-193a-3p, hsa-miR-193a-5p, hsa-miR-193b-3p, hsa-miR-193b-5p, hsa-miR-195-3p, hsa-miR-195-5p, hsa-miR-196a-5p, hsa-miR-196b-5p, hsa-miR-197-3p, hsa-miR-197-5p, hsa-miR-1972, hsa-miR-1973, hsa-miR-198, hsa-miR-199a-3p, hsa-miR-199a-5p, hsa-miR-199b-5p, hsa-miR-19a-3p,
hsa-miR-19b-3p, hsa-miR-200a-5p, hsa-miR-200b-5p, hsa-miR-202-3p, hsa-miR-202-5p, hsa-miR-204-3p, hsa-miR-204-5p, hsa-miR-205-5p, hsa-miR-206, hsa-miR-20a-5p, hsa-miR-20b-5p, hsa-miR-21-3p, hsa-miR-21-5p, hsa-miR-210-3p, hsa-miR-211-3p, hsa-miR-211-5p, hsa-miR-2114-3p, hsa-miR-2116-3p, hsa-miR-2117, hsa-miR-212-3p, hsa-miR-214-3p, hsa-miR-214-5p, hsa-miR-215-5p, hsa-miR-218-5p, hsa-miR-219a-5p,
hsa-miR-22-3p, hsa-miR-22-5p, hsa-miR-221-3p, hsa-miR-222-3p, hsa-miR-223-3p, hsa-miR-2276-3p, hsa-miR-2277-3p, hsa-miR-2278, hsa-miR-2392, hsa-miR-23a-3p, hsa-miR-23a-5p, hsa-miR-23b-3p, hsa-miR-23c, hsa-miR-24-3p, hsa-miR-2467-3p, hsa-miR-25-3p, hsa-miR-2681-5p, hsa-miR-26a-5p, hsa-miR-26b-5p, hsa-miR-27a-3p, hsa-miR-27b-3p, hsa-miR-28-5p, hsa-miR-2861, hsa-miR-296-5p, hsa-miR-299-3p,
hsa-miR-299-5p, hsa-miR-29a-3p, hsa-miR-29a-5p, hsa-miR-29b-3p, hsa-miR-29c-3p, hsa-miR-29c-5p, hsa-miR-301a-3p, hsa-miR-3065-5p, hsa-miR-30a-3p, hsa-miR-30a-5p, hsa-miR-30b-3p, hsa-miR-30b-5p, hsa-miR-30c-1-3p, hsa-miR-30c-2-3p, hsa-miR-30c-5p, hsa-miR-30d-5p, hsa-miR-30e-3p, hsa-miR-30e-5p, hsa-miR-3117-3p, hsa-miR-3121-3p, hsa-miR-3125, hsa-miR-3127-5p, hsa-miR-3130-3p, hsa-miR-3131, hsa-miR-3132,
hsa-miR-3135b, hsa-miR-3137, hsa-miR-3138, hsa-miR-3141, hsa-miR-3147, hsa-miR-3148, hsa-miR-3149, hsa-miR-3150b-5p, hsa-miR-3154, hsa-miR-3155a, hsa-miR-3155b, hsa-miR-3156-5p, hsa-miR-3158-3p, hsa-miR-3158-5p, hsa-miR-3161, hsa-miR-3162-3p, hsa-miR-3162-5p, hsa-miR-3163, hsa-miR-3173-3p, hsa-miR-3174, hsa-miR-3176, hsa-miR-3177-3p, hsa-miR-3177-5p, hsa-miR-3180-3p, hsa-miR-3180-5p,
hsa-miR-3181, hsa-miR-3184-3p, hsa-miR-3185, hsa-miR-3187-3p, hsa-miR-3187-5p, hsa-miR-3188, hsa-miR-3189-3p, hsa-miR-3189-5p, hsa-miR-3190-3p, hsa-miR-3190-5p, hsa-miR-3194-5p, hsa-miR-3195, hsa-miR-3196, hsa-miR-3197, hsa-miR-3198, hsa-miR-32-3p, hsa-miR-3202, hsa-miR-320a-3p, hsa-miR-320b, hsa-miR-320c, hsa-miR-320d, hsa-miR-320e, hsa-miR-324-3p, hsa-miR-324-5p, hsa-miR-328-3p,
hsa-miR-329-3p, hsa-miR-330-3p, hsa-miR-331-3p, hsa-miR-335-3p, hsa-miR-335-5p, hsa-miR-337-3p, hsa-miR-337-5p, hsa-miR-338-3p, hsa-miR-338-5p, hsa-miR-339-3p, hsa-miR-33a-5p, hsa-miR-33b-3p, hsa-miR-340-5p, hsa-miR-342-3p, hsa-miR-345-3p, hsa-miR-345-5p, hsa-miR-34a-3p, hsa-miR-34a-5p, hsa-miR-34b-5p, hsa-miR-34c-3p, hsa-miR-3605-5p, hsa-miR-361-3p, hsa-miR-361-5p, hsa-miR-3610, hsa-miR-3614-5p,
hsa-miR-3616-3p, hsa-miR-3617-3p, hsa-miR-3617-5p, hsa-miR-362-3p, hsa-miR-362-5p, hsa-miR-3620-3p, hsa-miR-3620-5p, hsa-miR-3621, hsa-miR-3622a-5p, hsa-miR-3622b-5p, hsa-miR-363-3p, hsa-miR-3646, hsa-miR-3648, hsa-miR-3651, hsa-miR-3652, hsa-miR-3654, hsa-miR-3659, hsa-miR-365a-3p, hsa-miR-365a-5p, hsa-miR-365b-5p, hsa-miR-3660, hsa-miR-3663-3p, hsa-miR-3663-5p, hsa-miR-3665, hsa-miR-3666,
hsa-miR-3667-5p, hsa-miR-3675-3p, hsa-miR-3677-3p, hsa-miR-3678-3p, hsa-miR-3679-3p, hsa-miR-3679-5p, hsa-miR-3680-3p, hsa-miR-3682-3p, hsa-miR-3689a-5p, hsa-miR-3689f, hsa-miR-3692-5p, hsa-miR-370-3p, hsa-miR-3713, hsa-miR-3714, hsa-miR-371a-5p, hsa-miR-371b-5p, hsa-miR-373-5p, hsa-miR-374a-5p, hsa-miR-374b-5p, hsa-miR-376a-3p, hsa-miR-376a-5p, hsa-miR-376b-3p, hsa-miR-376c-3p, hsa-miR-377-3p, hsa-miR-378a-3p,
hsa-miR-378b, hsa-miR-378c, hsa-miR-378d, hsa-miR-378e, hsa-miR-378f, hsa-miR-378g, hsa-miR-378i, hsa-miR-378j, hsa-miR-379-5p, hsa-miR-381-3p, hsa-miR-382-5p, hsa-miR-3907, hsa-miR-3911, hsa-miR-3917, hsa-miR-3923, hsa-miR-3925-5p, hsa-miR-3926, hsa-miR-3934-3p, hsa-miR-3934-5p, hsa-miR-3935, hsa-miR-3937, hsa-miR-3938, hsa-miR-3940-5p, hsa-miR-3944-5p, hsa-miR-3945,
hsa-miR-3960, hsa-miR-3976, hsa-miR-409-3p, hsa-miR-410-3p, hsa-miR-422a, hsa-miR-423-3p, hsa-miR-423-5p, hsa-miR-424-3p, hsa-miR-424-5p, hsa-miR-425-3p, hsa-miR-425-5p, hsa-miR-4251, hsa-miR-4253, hsa-miR-4257, hsa-miR-4259, hsa-miR-4260, hsa-miR-4261, hsa-miR-4265, hsa-miR-4269, hsa-miR-4270, hsa-miR-4271, hsa-miR-4274, hsa-miR-4280, hsa-miR-4281, hsa-miR-4284,
hsa-miR-4286, hsa-miR-4290, hsa-miR-4291, hsa-miR-4294, hsa-miR-4298, hsa-miR-4299, hsa-miR-4300, hsa-miR-4303, hsa-miR-4304, hsa-miR-4306, hsa-miR-4307, hsa-miR-431-5p, hsa-miR-4310, hsa-miR-4312, hsa-miR-4313, hsa-miR-4314, hsa-miR-4315, hsa-miR-4317, hsa-miR-432-5p, hsa-miR-4322, hsa-miR-4323, hsa-miR-4324, hsa-miR-4327, hsa-miR-4328, hsa-miR-4418,
hsa-miR-4421, hsa-miR-4422, hsa-miR-4428, hsa-miR-4429, hsa-miR-4430, hsa-miR-4433a-3p, hsa-miR-4433a-5p, hsa-miR-4436a, hsa-miR-4436b-3p, hsa-miR-4436b-5p, hsa-miR-4441, hsa-miR-4442, hsa-miR-4443, hsa-miR-4444, hsa-miR-4446-3p, hsa-miR-4447, hsa-miR-4449, hsa-miR-4450, hsa-miR-4451, hsa-miR-4455, hsa-miR-4458, hsa-miR-4462, hsa-miR-4463, hsa-miR-4465, hsa-miR-4466,
hsa-miR-4468, hsa-miR-4470, hsa-miR-4472, hsa-miR-4476, hsa-miR-4478, hsa-miR-4481, hsa-miR-4482-3p, hsa-miR-4484, hsa-miR-4485-3p, hsa-miR-4486, hsa-miR-4487, hsa-miR-4488, hsa-miR-4489, hsa-miR-4492, hsa-miR-4494, hsa-miR-4496, hsa-miR-4497, hsa-miR-4499, hsa-miR-449b-3p, hsa-miR-4502, hsa-miR-4505, hsa-miR-4506, hsa-miR-4507, hsa-miR-4508, hsa-miR-450a-5p,
hsa-miR-4513, hsa-miR-4514, hsa-miR-4515, hsa-miR-4516, hsa-miR-4519, hsa-miR-451a, hsa-miR-452-5p, hsa-miR-4522, hsa-miR-4526, hsa-miR-4530, hsa-miR-4531, hsa-miR-4533, hsa-miR-4534, hsa-miR-4535, hsa-miR-4538, hsa-miR-4539, hsa-miR-4632-5p, hsa-miR-4633-5p, hsa-miR-4634, hsa-miR-4636, hsa-miR-4638-5p, hsa-miR-4640-3p, hsa-miR-4640-5p, hsa-miR-4642, hsa-miR-4644,
hsa-miR-4646-5p, hsa-miR-4647, hsa-miR-4648, hsa-miR-4649-3p, hsa-miR-4651, hsa-miR-4652-3p, hsa-miR-4653-3p, hsa-miR-4654, hsa-miR-4655-3p, hsa-miR-4655-5p, hsa-miR-4656, hsa-miR-4657, hsa-miR-4659a-3p, hsa-miR-4660, hsa-miR-4664-3p, hsa-miR-4665-3p, hsa-miR-4665-5p, hsa-miR-4666b, hsa-miR-4667-3p, hsa-miR-4667-5p, hsa-miR-4668-5p, hsa-miR-4669, hsa-miR-4672, hsa-miR-4673, hsa-miR-4674,
hsa-miR-4675, hsa-miR-4676-5p, hsa-miR-4682, hsa-miR-4685-5p, hsa-miR-4687-3p, hsa-miR-4688, hsa-miR-4689, hsa-miR-4690-5p, hsa-miR-4695-5p, hsa-miR-4697-3p, hsa-miR-4697-5p, hsa-miR-4698, hsa-miR-4699-3p, hsa-miR-4700-3p, hsa-miR-4701-3p, hsa-miR-4701-5p, hsa-miR-4707-3p, hsa-miR-4707-5p, hsa-miR-4710, hsa-miR-4713-3p, hsa-miR-4714-5p, hsa-miR-4715-5p, hsa-miR-4716-3p, hsa-miR-4716-5p, hsa-miR-4717-3p,
hsa-miR-4721, hsa-miR-4723-3p, hsa-miR-4725-3p, hsa-miR-4725-5p, hsa-miR-4726-5p, hsa-miR-4728-3p, hsa-miR-4728-5p, hsa-miR-4730, hsa-miR-4731-3p, hsa-miR-4732-5p, hsa-miR-4734, hsa-miR-4738-3p, hsa-miR-4739, hsa-miR-4740-5p, hsa-miR-4741, hsa-miR-4743-5p, hsa-miR-4745-5p, hsa-miR-4746-3p, hsa-miR-4746-5p, hsa-miR-4748, hsa-miR-4749-3p, hsa-miR-4749-5p, hsa-miR-4750-5p, hsa-miR-4753-5p, hsa-miR-4755-3p,
hsa-miR-4758-3p, hsa-miR-4758-5p, hsa-miR-4763-3p, hsa-miR-4767, hsa-miR-4768-3p, hsa-miR-4769-3p, hsa-miR-4769-5p, hsa-miR-4773, hsa-miR-4776-5p, hsa-miR-4778-5p, hsa-miR-4783-3p, hsa-miR-4784, hsa-miR-4785, hsa-miR-4786-3p, hsa-miR-4787-3p, hsa-miR-4787-5p, hsa-miR-4788, hsa-miR-4793-3p, hsa-miR-4793-5p, hsa-miR-4800-5p, hsa-miR-483-3p, hsa-miR-483-5p, hsa-miR-484, hsa-miR-486-5p, hsa-miR-487b-3p,
hsa-miR-490-5p, hsa-miR-492, hsa-miR-493-3p, hsa-miR-493-5p, hsa-miR-494-3p, hsa-miR-495-3p, hsa-miR-497-5p, hsa-miR-498-5p, hsa-miR-5001-5p, hsa-miR-5003-3p, hsa-miR-5003-5p, hsa-miR-5006-5p, hsa-miR-5008-3p, hsa-miR-5008-5p, hsa-miR-500a-3p, hsa-miR-500a-5p, hsa-miR-500b-5p, hsa-miR-501-3p, hsa-miR-501-5p, hsa-miR-5010-3p, hsa-miR-5010-5p, hsa-miR-502-3p, hsa-miR-502-5p, hsa-miR-503-5p, hsa-miR-505-3p,
hsa-miR-506-3p, hsa-miR-507, hsa-miR-508-3p, hsa-miR-508-5p, hsa-miR-5088-5p, hsa-miR-509-3-5p, hsa-miR-509-3p, hsa-miR-509-5p, hsa-miR-5090, hsa-miR-5093, hsa-miR-510-5p, hsa-miR-5100, hsa-miR-512-3p, hsa-miR-513a-3p, hsa-miR-513a-5p, hsa-miR-513b-5p, hsa-miR-513c-3p, hsa-miR-513c-5p, hsa-miR-514a-3p, hsa-miR-514a-5p, hsa-miR-514b-3p, hsa-miR-514b-5p, hsa-miR-516a-5p, hsa-miR-516b-5p, hsa-miR-5189-5p,
hsa-miR-518a-5p, hsa-miR-518b, hsa-miR-518c-5p, hsa-miR-518e-5p, hsa-miR-5190, hsa-miR-5194, hsa-miR-5195-3p, hsa-miR-5195-5p, hsa-miR-5196-5p, hsa-miR-519e-5p, hsa-miR-520b-3p, hsa-miR-520c-3p, hsa-miR-520d-3p, hsa-miR-520e-3p, hsa-miR-525-5p, hsa-miR-526b-5p, hsa-miR-532-3p, hsa-miR-532-5p, hsa-miR-542-3p, hsa-miR-542-5p, hsa-miR-545-3p, hsa-miR-548ae-3p, hsa-miR-548ai, hsa-miR-548am-5p, hsa-miR-548ap-3p,
hsa-miR-548aq-5p, hsa-miR-548c-3p, hsa-miR-548d-5p, hsa-miR-548f-3p, hsa-miR-548q, hsa-miR-548x-3p, hsa-miR-548y, hsa-miR-550a-3-5p, hsa-miR-550a-5p, hsa-miR-550b-2-5p, hsa-miR-551b-5p, hsa-miR-557, hsa-miR-5571-5p, hsa-miR-5572, hsa-miR-5580-3p, hsa-miR-5581-5p, hsa-miR-5584-5p, hsa-miR-5585-3p, hsa-miR-5587-5p, hsa-miR-561-5p, hsa-miR-563, hsa-miR-564, hsa-miR-5684, hsa-miR-5685, hsa-miR-5696,
hsa-miR-5703, hsa-miR-5708, hsa-miR-572, hsa-miR-5739, hsa-miR-574-3p, hsa-miR-574-5p, hsa-miR-575, hsa-miR-5787, hsa-miR-583, hsa-miR-584-5p, hsa-miR-590-5p, hsa-miR-595, hsa-miR-598-3p, hsa-miR-601, hsa-miR-602, hsa-miR-605-5p, hsa-miR-6068, hsa-miR-6069, hsa-miR-6073, hsa-miR-6074, hsa-miR-6075, hsa-miR-6076, hsa-miR-6081, hsa-miR-6083, hsa-miR-6084,
hsa-miR-6085, hsa-miR-6086, hsa-miR-6088, hsa-miR-6089, hsa-miR-6090, hsa-miR-610, hsa-miR-6124, hsa-miR-6125, hsa-miR-6126, hsa-miR-6127, hsa-miR-6129, hsa-miR-613, hsa-miR-6131, hsa-miR-6132, hsa-miR-6133, hsa-miR-6134, hsa-miR-614, hsa-miR-6165, hsa-miR-617, hsa-miR-622, hsa-miR-623, hsa-miR-625-3p, hsa-miR-625-5p, hsa-miR-627-5p, hsa-miR-629-3p,
hsa-miR-630, hsa-miR-631, hsa-miR-632, hsa-miR-634, hsa-miR-636, hsa-miR-638, hsa-miR-640, hsa-miR-642a-3p, hsa-miR-642b-3p, hsa-miR-648, hsa-miR-6500-3p, hsa-miR-6500-5p, hsa-miR-6503-3p, hsa-miR-6503-5p, hsa-miR-6507-3p, hsa-miR-6507-5p, hsa-miR-6508-5p, hsa-miR-6509-5p, hsa-miR-6510-5p, hsa-miR-6511a-3p, hsa-miR-6511a-5p, hsa-miR-6511b-3p, hsa-miR-6511b-5p, hsa-miR-6512-5p, hsa-miR-6515-3p,
hsa-miR-6515-5p, hsa-miR-652-5p, hsa-miR-654-3p, hsa-miR-654-5p, hsa-miR-658, hsa-miR-659-3p, hsa-miR-660-5p, hsa-miR-662, hsa-miR-663a, hsa-miR-663b, hsa-miR-664a-3p, hsa-miR-664a-5p, hsa-miR-664b-3p, hsa-miR-664b-5p, hsa-miR-665, hsa-miR-670-5p, hsa-miR-671-5p, hsa-miR-6716-3p, hsa-miR-6716-5p, hsa-miR-6717-5p, hsa-miR-6718-5p, hsa-miR-6722-3p, hsa-miR-6724-5p, hsa-miR-7-5p, hsa-miR-708-5p,
hsa-miR-711, hsa-miR-718, hsa-miR-758-3p, hsa-miR-758-5p, hsa-miR-760, hsa-miR-762, hsa-miR-765, hsa-miR-766-3p, hsa-miR-767-3p, hsa-miR-769-3p, hsa-miR-769-5p, hsa-miR-770-5p, hsa-miR-873-5p, hsa-miR-874-3p, hsa-miR-877-5p, hsa-miR-885-5p, hsa-miR-887-3p, hsa-miR-892b, hsa-miR-921, hsa-miR-92a-3p, hsa-miR-92b-3p, hsa-miR-93-5p, hsa-miR-933, hsa-miR-934, hsa-miR-936,
hsa-miR-937-3p, hsa-miR-937-5p, hsa-miR-939-3p, hsa-miR-939-5p, hsa-miR-940, hsa-miR-98-3p, hsa-miR-98-5p, hsa-miR-99a-5p, hsa-miR-99b-3p, hsa-miR-99b-5p
